Organism: Homo sapiens
Source: MSigDB 2026.2.Hs, GO cellular component

Members (14):
- BSN (bassoon presynaptic cytomatrix protein)
- CTBP1 (C-terminal binding protein 1)
- CTNNA2 (catenin alpha 2)
- CTNNB1 (catenin beta 1)
- ERC1 (ELKS/RAB6-interacting/CAST family member 1)
- ERC2 (ELKS/RAB6-interacting/CAST family member 2)
- GUCY1B1 (guanylate cyclase 1 soluble subunit beta 1)
- OSBPL2 (oxysterol binding protein like 2)
- PCLO (piccolo presynaptic cytomatrix protein)
- PPFIA3 (PPFI scaffold protein A3)
- RIMBP2 (RIMS binding protein 2)
- RIMS1 (regulating synaptic membrane exocytosis 1)
- RIMS2 (regulating synaptic membrane exocytosis 2)
- RIMS3 (regulating synaptic membrane exocytosis 3)

Gene set: GOCC_PRESYNAPTIC_ACTIVE_ZONE_CYTOPLASMIC_COMPONENT
presynaptic active zone cytoplasmic component
Exact source: GO:0098831
